Organism: Caenorhabditis elegans
Source: WormEnrichr library Coexpression Predicted GO Biological Process 2018
Set type: genes predicted for the term from their co-expression with genes already linked to it

Genes (199):
gly-4, mlc-1, smf-3, apy-1, nhx-2, strt-10, tnt-2, catp-7, zip-3, aman-3, cyp-33C9, R102.4, zipt-2.1, Y7A5A.1, sek-4, vha-12, tmem-135, F35C8.5, rhr-1, tdo-2, elo-1, bli-3, asp-2, cyp-35A2, sptl-1,
aagr-1, bckd-1B, sma-10, nspg-6, inx-16, C49C3.9, fshr-1, erm-1, mrp-3, osm-11, aqp-1, AC3.5, alp-1, asp-3, famk-1, tag-123, pah-1, ets-4, cnnm-2, pcp-2, T16G12.1, slc-36.2, men-1, cpr-6, elo-3,
vha-16, hpo-8, lfe-2, catp-5, gtl-1, hpd-1, csq-1, lipl-5, oatr-1, aat-4, pfn-2, cpr-5, pept-1, gly-5, F09E5.3, elo-6, nduf-9, asp-4, ldp-1, aqp-7, snf-3, gba-4, vha-6, K12H4.7, prdh-1,
Y32F6A.5, adt-2, daf-22, C26B9.5, lys-2, T25B9.9, Y51A2D.13, let-754, elo-5, F56F10.1, Y51B9A.9, ctsa-1.1, fozi-1, lev-11, fbl-1, unc-27, R07E3.1, hyl-2, nhr-8, acox-1.6, pcp-1, fat-2, F19C7.2, sma-5, cept-1,
zipt-13, Y47G6A.19, gcp-2.1, C18B2.5, nas-37, acox-1.4, gcy-12, Y41D4A.4, Y32F6B.1, nhr-80, lon-8, grd-5, ZC434.9, pmt-2, pcp-3, gba-1, vha-20, dhcr-24, ech-5, kcc-1, coq-1, nstp-2, haf-4, fat-1, elo-2,
itr-1, cgt-2, fut-8, R09F10.1, asm-2, ech-7, act-5, lys-1, vha-4, C31H5.6, pbo-4, spp-5, C38H2.2, cpr-4, eelo-2, vha-5, abhd-3.2, Y32F6A.4, fat-6, acox-1.5, ctsa-3.1, asg-2, C01B10.3, mans-2, cpz-2,
acl-7, acs-1, ctsa-1.2, lon-1, kynu-1, hphd-1, pept-3, C45E5.1, fat-4, pgp-3, nkb-3, dhs-28, ctsa-2, pmt-1, Y16B4A.2, trak-1, fce-1, slc-17.6, bas-1, gta-1, amt-4, tpi-1, got-1.2, Y47G6A.5, B0303.11,
pcp-4, aat-6, srdh-1, drd-1, srf-3, bcat-1, smp-2, asp-1, F32H5.1, asp-5, ltah-1.2, gas-1, klf-1, haao-1, C14H10.3, gpd-2, abt-4, haf-9, asb-2, nhx-8, aagr-2, spl-1, cdr-2, mxl-3

Set: sphingolipid biosynthetic process (GO:0030148)
